Organism: Rattus norvegicus
Source: Gene Ontology annotations
Aspect: molecular function
Evidence codes: IDA direct assay; IEA electronic annotation; ISO sequence orthology

Genes annotated directly (6):
- Cbs (cystathionine beta synthase): enables, IEA; ISO
- Xdh (xanthine dehydrogenase): enables, IDA PMID:25537183
- Cyb5r3 (cytochrome b5 reductase 3): contributes to, ISO
- Cyb5b (cytochrome b5 type B): contributes to, ISO
- Mtarc1 (mitochondrial amidoxime reducing component 1): contributes to, IEA; ISO
- Cyp1a2 (cytochrome P450, family 1, subfamily a, polypeptide 2): enables, IDA PMID:12688525

GO term: nitrite reductase (NO-forming) activity
Catalysis of the reaction: nitric oxide + Fe(III)-[cytochrome c] + H2O = Fe(II)-[cytochrome c] + nitrite + 2 H+.
Identifier: GO:0050421
Synonyms: NO-forming nitrite reductase (cytochrome) activity; NO-forming nitrite reductase activity
Parent terms: is a oxidoreductase activity, acting on other nitrogenous compounds as donors, cytochrome as acceptor; is a nitrite reductase activity
